Organism: Mus musculus
Source: Alliance of Genome Resources curated wild-type expression
Aspect: anatomical structure

Genes expressed here (6):
- Actc1 (actin, alpha, cardiac muscle 1): (TS26, RNA in situ)
- Cfh (complement component factor h): (TS28, RNA in situ)
- Col6a1 (collagen, type VI, alpha 1): (TS28, RNA in situ); (TS26, RNA in situ)
- Dcn (decorin): (TS28, RNA in situ); (TS26, RNA in situ)
- Ifit1 (interferon-induced protein with tetratricopeptide repeats 1): (TS28, RNA in situ)
- Serpinf1 (serine (or cysteine) peptidase inhibitor, clade F, member 1): (TS28, RNA in situ)

Structure: perihilar fibroblast
Identifier: EMAPA:31361
Parent terms: part of perihilar interstitium
